RMI2 (Homo sapiens): relations recorded in curated interaction databases

RMI2 interacts with BLM (IntAct/DIP/BioGRID) [PMID 20711169, 20826341, 20826342, 23509288, 26186194, 28514442 and 3 more]; BRCA1 (IntAct/BioGRID) [PMID 29656893]; CCDC69 (BioGRID) [PMID 28514442, 33961781]; CENPS (BioGRID) [PMID 20347429]; ETAA1 (BioGRID) [PMID 27723720]; FAAP100 (BioGRID) [PMID 22343915]; FANCA (BioGRID) [PMID 22343915]; FANCD2 (BioGRID) [PMID 31180492]; FANCM (BioGRID) [PMID 20064461, 22392978]; H4C1 (BioGRID) [PMID 30804502]; H4C11 (BioGRID) [PMID 30804502]; H4C12 (BioGRID) [PMID 30804502]; H4C13 (BioGRID) [PMID 30804502]; H4C14 (BioGRID) [PMID 30804502]; H4C15 (BioGRID) [PMID 30804502]; H4C16 (BioGRID) [PMID 30804502]; H4C2 (BioGRID) [PMID 30804502]; H4C3 (BioGRID) [PMID 30804502]; H4C4 (BioGRID) [PMID 30804502]; H4C5 (BioGRID) [PMID 30804502]; H4C6 (BioGRID) [PMID 30804502]; H4C8 (BioGRID) [PMID 30804502]; H4C9 (BioGRID) [PMID 30804502]; HERC2 (BioGRID) [PMID 30279242]; LSM4 (BioGRID) [PMID 22939629].
RMI2 interacts with LSM5 (BioGRID) [PMID 22939629]; MKI67 (IntAct/BioGRID) [PMID 26949251]; NOTCH3 (BioGRID) [PMID 25356737]; PLEKHA4 (BioGRID) [PMID 31091453]; RIF1 (IntAct) [PMID 20711169]; RMI1 (IntAct/DIP/BioGRID) [PMID 20064461, 20711169, 20826341, 20826342, 26186194, 28514442 and 2 more]; SPIDR (IntAct/BioGRID) [PMID 23509288]; TOP3A (IntAct/DIP/BioGRID) [PMID 20711169, 20826341, 20826342, 26186194, 28514442, 33961781]; ZRANB1 (BioGRID) [PMID 35944360].
RMI2 is affected by magnesium(2+) (IntAct) [PMID 14681455, 24984776]; zinc(2+) (IntAct) [PMID 14681455, 24984776].
RMI2 is in a complex with BLM (IntAct) [PMID 14681455, 24984776]; RMI1 (IntAct) [PMID 14681455, 24984776]; TOP3A (IntAct) [PMID 14681455, 24984776].